Phenotype: resistance to chemicals: increased (paraquat)
Species: Saccharomyces cerevisiae S288C
Database: Saccharomyces Genome Database phenotype annotations
Parent terms: is a resistance to chemicals: increased

Genes whose perturbation gives this phenotype (26):
- SNF1 (AMP-activated serine/threonine-protein kinase catalytic subunit SNF1): reduction of function, systematic mutation set PMID:34663920
- ECM22 (Ecm22p): reduction of function, systematic mutation set PMID:34663920
- RPB2 (DNA-directed RNA polymerase II core subunit RPB2): reduction of function, systematic mutation set PMID:34663920
- SQS1 (Sqs1p): reduction of function, systematic mutation set PMID:34663920
- NVJ2 (Nvj2p): reduction of function, systematic mutation set PMID:34663920
- MCK1 (serine/threonine/tyrosine protein kinase MCK1): reduction of function, systematic mutation set PMID:34663920
- LHP1 (tRNA maturation protein LHP1): reduction of function, systematic mutation set PMID:34663920
- PUT1 (proline dehydrogenase): null, classical genetics PMID:16751508
- NSG1 (Nsg1p): reduction of function, systematic mutation set PMID:34663920
- RPA49 (DNA-directed RNA polymerase I subunit RPA49): reduction of function, systematic mutation set PMID:34663920
- NSG2 (Nsg2p): reduction of function, systematic mutation set PMID:34663920
- HOG1 (mitogen-activated protein kinase HOG1): reduction of function, systematic mutation set PMID:34663920
- AGP2 (Agp2p): null, classical genetics, resistant to toxic levels of polyamine analog paraquat PMID:15855155
- FES1 (Hsp70 nucleotide exchange factor FES1): null, classical genetics, resistant to toxic levels of polyamine analog paraquat PMID:15855155
- BRP1 (Brp1p): null, classical genetics, resistant to toxic levels of polyamine analog paraquat PMID:15855155
- PTK2 (protein kinase PTK2): null, classical genetics, resistant to toxic levels of polyamine analog paraquat PMID:15855155
- SWI3 (Swi3p): reduction of function, systematic mutation set PMID:34663920
- RPD3 (histone deacetylase RPD3): reduction of function, systematic mutation set PMID:34663920
- SKY1 (serine/threonine protein kinase SKY1): null, classical genetics, resistant to toxic levels of polyamine analog paraquat PMID:15855155; reduction of function, systematic mutation set PMID:34663920
- SWI4 (SBF complex DNA-binding subunit SWI4): reduction of function, systematic mutation set PMID:34663920
- BIM1 (microtubule-binding protein BIM1): reduction of function, systematic mutation set PMID:34663920
- TPO1 (polyamine transporter TPO1): overexpression, classical genetics, magnesium-limited synthetic medium PMID:9920864
- RPA43 (DNA-directed RNA polymerase I subunit RPA43): reduction of function, systematic mutation set PMID:34663920
- VMA2 (H(+)-transporting V1 sector ATPase subunit B): reduction of function, systematic mutation set PMID:34663920
- SLA1 (cytoskeletal protein-binding protein SLA1): reduction of function, systematic mutation set PMID:34663920
- CHD1 (chromatin-remodeling ATPase CHD1): reduction of function, systematic mutation set PMID:34663920
